Organism: Mus musculus
Source: Gene Ontology annotations
Aspect: biological process
Evidence codes: IDA direct assay

Genes annotated directly (12):
- Mir130a (microRNA 130a): acts upstream of or within, IDA PMID:23390484
- Mir181c (microRNA 181c): acts upstream of or within, IDA PMID:23390484
- Mir181d (microRNA 181d): acts upstream of or within, IDA PMID:23390484
- Mir185 (microRNA 185): acts upstream of or within, IDA PMID:23390484
- Mir25 (microRNA 25): acts upstream of or within, IDA PMID:23390484
- Mir290a (microRNA 290a): acts upstream of or within, IDA PMID:23390484
- Mir382 (microRNA 382): acts upstream of or within, IDA PMID:23390484
- Mir7-1 (microRNA 7-1): acts upstream of or within, IDA PMID:23390484
- Mir7-2 (microRNA 7-2): acts upstream of or within, IDA PMID:23390484
- Mir744 (microRNA 744): acts upstream of or within, IDA PMID:23390484
- Sptbn1 (spectrin beta, non-erythrocytic 1): acts upstream of or within, IDA PMID:12543979
- Tob1 (transducer of ErbB-2.1): acts upstream of or within, IDA PMID:11163184

Further genes annotated to more specific terms (64):
- Acvr1 (activin A receptor, type 1)
- Acvr2a (activin receptor IIA)
- Acvrl1 (activin A receptor, type II-like 1)
- Amh (anti-Mullerian hormone)
- Atoh8 (atonal bHLH transcription factor 8)
- Bmp10 (bone morphogenetic protein 10)
- Bmp2 (bone morphogenetic protein 2)
- Bmp4 (bone morphogenetic protein 4)
- Bmp5 (bone morphogenetic protein 5)
- Bmp6 (bone morphogenetic protein 6)
- Bmp7 (bone morphogenetic protein 7)
- Bmper (BMP-binding endothelial regulator)
- Bmpr1a (bone morphogenetic protein receptor, type 1A)
- Bmpr2 (bone morphogenetic protein receptor type 2)
- Ccn3 (cellular communication network factor 3)
- Cilp (cartilage intermediate layer protein, nucleotide pyrophosphohydrolase)
- Crkl (Crk like proto-oncogene, adaptor protein)
- Csnk2b (casein kinase 2, beta polypeptide)
- D130043K22Rik (RIKEN cDNA D130043K22 gene)
- Dab2 (disabled 2, mitogen-responsive phosphoprotein)
- Dkk1 (dickkopf WNT signaling pathway inhibitor 1)
- Eid2 (EP300 interacting inhibitor of differentiation 2)
- Emilin1 (elastin microfibril interfacer 1)
- Eng (endoglin)
- Fam89b (family with sequence similarity 89, member B)
- Gdf11 (growth differentiation factor 11)
- Gdf15 (growth differentiation factor 15)
- Gdf2 (growth differentiation factor 2)
- Gdf5 (growth differentiation factor 5)
- Gdf6 (growth differentiation factor 6)
- Gdf7 (growth differentiation factor 7)
- Glce (glucuronyl C5-epimerase)
- Grem1 (gremlin 1, DAN family BMP antagonist)
- Hfe (homeostatic iron regulator)
- Inhba (inhibin beta-A)
- Jak2 (Janus kinase 2)
- Ldlrad4 (low density lipoprotein receptor class A domain containing 4)
- Lgals9 (lectin, galactose binding, soluble 9)
- Lrp1 (low density lipoprotein receptor-related protein 1)
- Nodal (nodal growth differentiation factor)
- Nog (noggin)
- Nup93 (nucleoporin 93)
- Ovol2 (ovo like zinc finger 2)
- Parp1 (poly (ADP-ribose) polymerase family, member 1)
- Pin1 (peptidyl-prolyl cis/trans isomerase, NIMA-interacting 1)
- Pin1rt1 (peptidyl-prolyl cis/trans isomerase, NIMA-interacting 1, retrogene 1)
- Pmepa1 (prostate transmembrane protein, androgen induced 1)
- Pparg (peroxisome proliferator activated receptor gamma)
- Ski (ski proto-oncogene)
- Smad3 (SMAD family member 3)
- Smad4 (SMAD family member 4)
- Smad6 (SMAD family member 6)
- Smad7 (SMAD family member 7)
- Tbx20 (T-box 20)
- Tgfb1 (transforming growth factor, beta 1)
- Tgfb2 (transforming growth factor, beta 2)
- Tgfb3 (transforming growth factor, beta 3)
- Tgfbr1 (transforming growth factor, beta receptor I)
- Tgfbr2 (transforming growth factor, beta receptor II)
- Tgfbr3 (transforming growth factor, beta receptor III)
- Twsg1 (twisted gastrulation BMP signaling modulator 1)
- Ucma (upper zone of growth plate and cartilage matrix associated)
- Veph1 (ventricular zone expressed PH domain-containing 1)
- Xbp1 (X-box binding protein 1)

GO term: regulation of SMAD protein signal transduction
Any process that modulates the rate, frequency or extent of SMAD protein signal transduction.
Identifier: GO:0060390
Parent terms: is a regulation of intracellular signal transduction
Regulates: regulates SMAD protein signal transduction
Child terms with annotated genes: positive regulation of SMAD protein signal transduction (41); negative regulation of SMAD protein signal transduction (26)
